GO term: positive regulation of organ growth
Species: Arabidopsis thaliana
Database: Gene Ontology annotations
Description: Any process that activates or increases the frequency, rate or extent of growth of an organ of an organism.
Identifier: GO:0046622
Parent terms: is a regulation of organ growth; is a positive regulation of developmental growth; is a positive regulation of multicellular organismal process
Regulates: positively regulates organ growth
Aspect: biological process
Evidence codes: IBA biological aspect of ancestor; IEA electronic annotation; IGI genetic interaction; IMP mutant phenotype

Genes annotated directly (7):
- ARGOS (auxin-regulated gene involved in organ size): acts upstream of or within, IMP PMID:12953103 | involved in, IEA; IBA
- ARL (ARGOS-like protein): involved in, IEA; IBA
- AT2G41225 (uncharacterized protein): involved in, IEA
- CYP78A5 (cytochrome P450, family 78, subfamily A, polypeptide 5): acts upstream of or within, IMP PMID:18061566
- GRP5 (glycine-rich protein 5): involved in, IMP PMID:19434422
- ORS1 (ORGAN SIZE-like protein): involved in, IEA; IBA
- SAP (Transducin/WD40 repeat-like superfamily protein): acts upstream of or within, IGI with SKP1, AT5G42190 PMID:27048938; IMP PMID:27048938
